# xylulose catabolic process

Organism: Caenorhabditis elegans
Source: Gene Ontology annotations
Aspect: biological process
Evidence codes: IDA direct assay

The chemical reactions and pathways resulting in the breakdown of xylulose, the ketopentose threo-2-pentulose.

Genes annotated directly (1):
- dhs-21 (L-xylulose reductase): involved in, IDA PMID:21477590

Identifier: GO:0005998
Synonyms: xylulose breakdown; xylulose catabolism; xylulose degradation
Parent terms: is a xylulose metabolic process; is a pentose catabolic process
